LIPE (Homo sapiens): relations recorded in curated interaction databases

LIPE interacts with ARF6 (BioGRID) [PMID 35844135]; CAVIN1 (BioGRID) [PMID 17026959]; FABP4 (BioGRID/HPRD) [PMID 10318917, 15456755, 17785468]; GPR182 (BioGRID) [PMID 33961781]; KATNA1 (HPRD) [PMID 10445032]; MAPK1 (HPRD) [PMID 11581251]; MAPK3 (HPRD) [PMID 11581251]; MTNR1A (IntAct/BioGRID) [PMID 26514267]; NSFL1C (IntAct/BioGRID/HPRD) [PMID 16169070]; PLIN1 (BioGRID) [PMID 17189257, 19717842]; PLIN2 (BioGRID) [PMID 19717842]; PLIN3 (BioGRID) [PMID 19717842]; PLIN5 (BioGRID) [PMID 19717842]; PRKACA (HPRD) [PMID 9417067]; STAR (HPRD) [PMID 12925534]; TSGA10IP (IntAct/BioGRID) [PMID 32296183].